exogenous lipid antigen binding
Macaca mulatta, Gene Ontology annotations

Binding to an exogenous lipid antigen (examples include microbial lipids and glycolipids).

Identifier: GO:0030884
Parent terms: is a lipid antigen binding
Aspect: molecular function
Evidence codes: IBA biological aspect of ancestor; IEA electronic annotation

Genes annotated directly (5):
- CD1A (CD1a molecule): enables, IBA
- CD1B (CD1b molecule): enables, IBA
- CD1C (CD1c molecule): enables, IBA; IEA
- CD1D (CD1d molecule): enables, IBA; IEA
- CD1E (CD1e molecule): enables, IBA
